GO term: amino acid biosynthetic process
Species: Arabidopsis thaliana
Database: Gene Ontology annotations
Description: The chemical reactions and pathways resulting in the formation of amino acids, organic acids containing one or more amino substituents.
Identifier: GO:0008652
Synonyms: amino acid anabolism; amino acid biosynthesis; amino acid formation; amino acid synthesis; cellular amino acid biosynthetic process
Parent terms: is a amino acid metabolic process; is a biosynthetic process
Child terms with annotated genes: L-histidine biosynthetic process (11); L-ornithine biosynthetic process (2); 4-aminobenzoate biosynthetic process (2); aspartate family amino acid biosynthetic process (34); serine family amino acid biosynthetic process (34); pyruvate family amino acid biosynthetic process (21); glutamate family amino acid biosynthetic process (30); L-homoserine biosynthetic process (5); L-citrulline biosynthetic process (1); beta-alanine biosynthetic process (3); nicotianamine biosynthetic process (5); amino acid salvage (4); D-serine biosynthetic process (2); erythrose 4-phosphate/phosphoenolpyruvate family amino acid biosynthetic process (39)
Aspect: biological process
Evidence codes: IEA electronic annotation; IMP mutant phenotype; TAS traceable author statement

Genes annotated directly (3):
- AT3G56140 (DUF399 family protein, putative (DUF399 and DUF3411)): acts upstream of or within, IMP PMID:40847130
- AK-LYS1 (aspartate kinase 1): acts upstream of or within, TAS PMID:9207839 | involved in, IEA
- ADK (adenosine kinase): acts upstream of or within, IMP PMID:15618410

Genes annotated directly: involved in, IEA (9):
AK-HSDH I, AK-HSDH II, AK3, AT1G14810, ATMS1, CARAB-AK-LYS, IIL1, MS2, MS3

Further genes annotated to more specific terms (169):
CSR1, AGT, ADT4, IMD3, TSA1, SHM4, CYSD1, ATSERAT3;1, IMD2, ASA2, OASA2, AT5G10920, NAS2, AT5G04120, AT3G23940, EDA36, SR, OASC, ASN2, IMPL2, NodGS, MYB85, ATP-PRT1, HMT3, NAGK,
AT1G51720, DES1, ASB1, IPMI1, AT1G80555, ABA2, GP ALPHA 1, AT2G44040, SHM1, CS26, OTC, PYD1, ADCL, TSB1, CYSD2, CARB, APG10, P5CR, emb1997, GLN1;4, AT2G43090, BCAT-2, HMT2, ASA1, THA2,
OMR1, AT5G28237, OASA1, ROC4, PAI1, MTO1, MYB20, ADT5, MTHFR2, AT3G19480, HPA1, ASN1, ATBCAT-5, IMS1, GSR2, AT1G24909, AAT, SERAT1;1, TSB2, AT4G17830, SHM7, BAC2, CRR1, CYP83B1, MYB43,
AT1G25083, SERAT3;2, AT3G14390, MYB34, NAGS2, MYB42, GS2, HISN6B, PAI2, AT4G26483, PSP, DELTA-OAT, AT3G53580, NAS1, AT1G50110, GLN1;5, GCR1, HISN5B, CBL, PD1, IMD1, AT1G55880, ADT1, AT2G04400, AT4G24830,
PSAT, AT5G48220, AT1G25155, SHM3, PGDH, HSK, IGPD, SHM2, AT1G72810, GLU2, AT5G11880, WIN1, GSR 1, GGT1, P5CS1, AT5G21060, ADT2, SERAT2;1, ATP-PRT2, MAML-4, CM3, GLN1.3, IPMI2, NAGS1, GLT1,
P5CS2, TSBtype2, VAT1, AT-IE, AT3G55870, EDA9, AT1G15710, AT2G19940, OASB, AT5G57890, NAC042, AT3G59890, CARA, DHDPS2, BETA-UP, AT3G58610, NAS4, BCAT3, MTHFR1, PAI3, HMT-1, NAS3, THA1, PYD2, HDH,
TRP1, AT5G34930, ASN3, ADT6, AT2G31810, SERAT2;2, DHDPS1, GLU1, MTO2, AT2G37500, AT-HF, AT4G02610, AT1G24807, IMS2, MAM1, SHM6, AT1G33320, AT2G17630, CYSC1
